Transcription factor: Sin3b (transcriptional regulator, SIN3B (yeast))
Species: Mus musculus
Database: TransmiR v3, ChIP-seq

Level 1: binding at a predicted promoter (2):
mmu-mir-101c, mmu-mir-7675

Level 2: binding at a promoter supported by high-throughput data (3):
mmu-mir-1950, mmu-mir-6960, mmu-mir-6967-1
